negative regulation of inflammatory response to antigenic stimulus (GO:0002862)
Rattus norvegicus, miEAA, GO Annotations indirect mature

microRNAs (1):
- rno-miR-181a-5p
